microRNA set: extracellular matrix organization
Species: Mus musculus
Database: miEAA, miRPathDB GO Biological process mature

microRNAs (5):
mmu-miR-125b-2-3p, mmu-miR-133b-3p, mmu-miR-1949, mmu-miR-1960, mmu-miR-501-5p
